GO term: uracil import across plasma membrane
Species: Candidozyma auris
Database: Gene Ontology annotations
Description: The directed movement of uracil from outside of a cell, across the plasma membrane and into the cytosol.
Identifier: GO:0098721
Synonyms: uracil import into cell
Parent terms: is a import across plasma membrane; is a uracil transmembrane transport
Aspect: biological process
Evidence codes: IEA electronic annotation

Genes annotated directly (1):
- B9J08_000756: acts upstream of or within, IEA
